Organism: Homo sapiens
Source: DisGeNET, all sources
Class: Disease or Syndrome

Score below 0.1, mostly text-mined (10):
- IL2RA (interleukin 2 receptor subunit alpha)
- IL6 (interleukin 6)
- IL10 (interleukin 10)
- CTLA4 (cytotoxic T-lymphocyte associated protein 4)
- HLA-DRB1 (major histocompatibility complex, class II, DR beta 1)
- IL17A (interleukin 17A)
- PTEN (phosphatase and tensin homolog)
- TGFBR3 (transforming growth factor beta receptor 3)
- TNF (tumor necrosis factor)
- TNFRSF1A (TNF receptor superfamily member 1A)

Disease: Uveitis, Intermediate
UMLS: C0042166
